Organism: Sus scrofa
Source: Gene Ontology annotations
Aspect: biological process
Evidence codes: IEA electronic annotation

Genes annotated directly (1):
- LUZP1 (leucine zipper protein 1): involved in, IEA

GO term: contractile ring contraction
The process of an actomyosin ring getting smaller in diameter.
Identifier: GO:0036213
Synonyms: contractile ring constriction
Parent terms: is a cytokinetic process; part of cytoskeleton-dependent cytokinesis
